PMC10243915-uxad037 Suppl Supplementary Table S1B-Table s3b.pdf-102-EPHB4 EPHB4
Homo sapiens, Enrichr library Rummagene kinases

Study: PMC10243915
Set type: gene sets mined from supplementary tables of open-access papers
Resource: https://rummagene.com/

Genes (36):
- GPA33 (glycoprotein A33)
- CYB5A (cytochrome b5 type A)
- ATRAID (all-trans retinoic acid induced differentiation factor)
- CLIC3 (CLIC family member 3)
- MOB1B (MOB kinase activator 1B)
- MAGEE1 (MAGE family member E1)
- PHLDA2 (pleckstrin homology like domain family A member 2)
- MAT2B (methionine adenosyltransferase 2 non-catalytic beta subunit)
- ATP2B4 (ATPase plasma membrane Ca2+ transporting 4)
- TMED9 (transmembrane p24 trafficking protein 9)
- MSL3 (MSL complex subunit 3)
- NSMCE2 (NSE2 SUMO ligase component of SMC5/6 complex)
- TMEM64 (transmembrane protein 64)
- PTGER2 (prostaglandin E receptor 2)
- RAN (RAN, member RAS oncogene family)
- PWP2 (PWP2 small subunit processome component)
- PSTK (phosphoseryl-tRNA kinase)
- GJC2 (gap junction protein gamma 2)
- EIF4EBP2 (eukaryotic translation initiation factor 4E binding protein 2)
- ALG3 (ALG3 alpha-1,3- mannosyltransferase)
- RAB3GAP1 (RAB3 GTPase activating protein catalytic subunit 1)
- RRAS2 (RAS related 2)
- SRFBP1 (serum response factor binding protein 1)
- NEK8 (NIMA related kinase 8)
- CCDC28B (coiled-coil domain containing 28B)
- KRT74 (keratin 74)
- MAPKAPK5 (MAPK activated protein kinase 5)
- RPL30 (ribosomal protein L30)
- RPN1 (ribophorin I)
- GTSE1 (G2 and S-phase expressed 1)
- FIP1L1 (factor interacting with PAPOLA and CPSF1)
- GORASP2 (golgi reassembly stacking protein 2)
- CREBL2 (cAMP responsive element binding protein like 2)
- CEBPZ (CCAAT enhancer binding protein zeta)
- TGFBI (transforming growth factor beta induced)
- NIP7 (nucleolar pre-rRNA processing protein NIP7)
